Organism: Homo sapiens
Source: GTRD 20.06 (part 3 of 4)
Method: at least one ChIP-seq meta-cluster of the factor in the promoter, -1000 to +100 bp from the transcription start site

Bound genes, continued:
ICA1L, ICAM4, ICAM4-AS1, ICAM5, ICE1, ICE2, ID1, ID2, ID4, IDE, IDH1, IDH3A, IDH3B, IDI1, IDNK, IER2, IER3, IFI27L1, IFI35, IFI6, IFIH1, IFIT1, IFIT5, IFNA2, IFNAR1,
IFNGR1, IFNLR1, IFT20, IFT27, IFT38, IFT46, IFT52, IFT56, IFT57, IFT70A, IFT74, IFT74-AS1, IFT80, IFT81, IFTAP, IGBP1, IGDCC4, IGF1R, IGF2BP1, IGF2BP2, IGF2BP3, IGFBP5, IGFBP6, IGFL4, IGFLR1,
IGHMBP2, IGLV1-36, IGLV9-49, IGSF21, IGSF3, IGSF5, IGSF9B, IK, IKBKB, IKBKB-DT, IKBKG, IKZF2, IKZF3, IKZF4, IKZF5, IL10RA, IL12A, IL12A-AS1, IL13RA1, IL15RA, IL17RA, IL18R1, IL1RAP, IL20, IL23A,
IL32, IL33, IL34, IL4R, IL5, IL5RA, IL6, IL6-AS1, IL6R, IL6ST, ILF2, ILF3, ILF3-DT, ILRUN, ILRUN-AS1, IMMT, IMP3, IMP3P2, IMP4, IMPA2, IMPACT, IMPDH1, IMPDH2, IMPG1, IMPG2,
INAFM1, INAVA, ING1, ING2, ING3, ING5, INHBA, INHBE, INIP, INKA1, INKA2, INKA2-AS1, INO80, INO80B, INO80B-WBP1, INO80C, INO80E, INPP1, INPP4B, INPP5A, INPP5F, INPP5J, INPP5K, INSIG2, INSM1,
INSR, INSYN2A, INSYN2B, INTS1, INTS10, INTS12, INTS13, INTS14, INTS2, INTS3, INTS4, INTS5, INTS6, INTS6-AS1, INTS7, INTS9, IP6K2, IPCEF1, IPO11, IPO13, IPO4, IPO7, IPO9-AS1, IPPK, IQCB1,
IQCH, IQCH-AS1, IQCN, IQGAP2, IQGAP2-AS1, IQGAP3, IQSEC1, IRAG1-AS1, IRAK4, IREB2, IRF2, IRF2-DT, IRF2BP1, IRF6, IRF9, IRGQ, IRS2, IRX5, ISCA1, ISCA2, ISG15, ISG20, ISG20L2, ISL2, ISLR2,
ISOC1, IST1, ISY1, ISY1-RAB43, ISYNA1, ITCH, ITFG1, ITFG2-AS1, ITGA1, ITGA10, ITGA2-AS1, ITGA3, ITGA4, ITGA5, ITGA7, ITGA9, ITGA9-AS1, ITGAE, ITGAL, ITGB1, ITGB1-DT, ITGB1BP1, ITGB3, ITGB3BP, ITGB5,
ITGB8, ITIH4, ITK, ITLN2, ITPA, ITPKB, ITPKC, ITPR1, ITPR2, ITPR3, ITPRID2, ITPRIP, ITPRIPL2, ITSN1, ITSN2, IWS1, IZUMO4, JADE1, JADE2, JAG1, JAGN1, JAK1, JAK2, JAKMIP2, JAKMIP2-AS1,
JARID2, JARID2-AS1, JAZF1, JKAMP, JMJD1C, JMJD1C-AS1, JMJD4, JMJD8, JMY, JOSD1, JOSD2, JPH1, JPT1, JPX, JRK, JTB, JTB-DT, JTBP1, JUN, JUNB, JUP, KAAG1, KANK1, KANSL1, KANSL1-AS1,
KANSL3, KANTR, KARS1, KAT2B, KAT5, KAT6A, KAT6B, KAT7, KATNA1, KATNIP, KAZN, KBTBD2, KBTBD3, KBTBD4, KBTBD6, KBTBD6-DT, KBTBD7, KCMF1, KCNAB1, KCNB1, KCNC3, KCNG3, KCNH1, KCNH4, KCNH6,
KCNIP2, KCNIP3, KCNJ2, KCNJ2-AS1, KCNJ4, KCNJ5-AS1, KCNJ6, KCNK1, KCNK5, KCNN4, KCNQ2, KCNS3, KCNT1, KCP, KCTD10, KCTD11, KCTD13, KCTD14, KCTD15, KCTD16, KCTD17, KCTD20, KCTD3, KCTD4, KCTD5,
KCTD6, KCTD8, KCTD9, KDELR1, KDELR2, KDM1A, KDM2A, KDM2B, KDM3B, KDM4B, KDM4C, KDM4D, KDM5A, KDM6A, KDM6B, KDM7A, KDM7A-DT, KDM8, KDSR, KEAP1, KHDC1, KHDC1-AS1, KHDC4, KHDRBS3, KHK,
KHNYN, KHSRP, KIAA0232, KIAA0319, KIAA0319L, KIAA0408, KIAA0513, KIAA0586, KIAA0825, KIAA1143, KIAA1328, KIAA1586, KIAA1671, KIAA1958, KIF11, KIF13A, KIF14, KIF15, KIF17, KIF18A, KIF18B, KIF1B, KIF20A, KIF21A, KIF22,
KIF23, KIF23-AS1, KIF26A, KIF27, KIF2A, KIF3B, KIF5B, KIF7, KIF9, KIFAP3, KIFBP, KIFC1, KIFC3, KITLG, KIZ, KLC1, KLC4, KLF10, KLF11, KLF15, KLF2-DT, KLF5, KLF6, KLF7, KLHDC1,
KLHDC10, KLHDC2, KLHDC3, KLHDC9, KLHL11, KLHL17, KLHL18, KLHL20, KLHL21, KLHL22, KLHL25P1, KLHL3, KLHL32, KLHL41, KLHL42, KLHL7, KLHL9, KLK10, KLKB1, KLLN, KLRG1, KLRK1, KMT2A, KMT2B, KMT2C,
KMT2D, KMT2E, KMT5A, KMT5B, KMT5C, KNL1, KNSTRN, KNTC1, KPNA1, KPNA2, KPNA3, KPNB1, KPNB1-DT, KPTN, KRABD2, KRABD3, KRABD4, KRABD5, KRAS, KRI1, KRR1, KRT13, KRT15, KRT18, KRT18P12,
KRT19, KRT19P2, KRT20, KRT23, KRT32, KRT8, KRT80, KRT8P45, KRTAP4-1, KRTAP4-4, KRTAP5-14P, KRTCAP2, KRTDAP, KSR1, KTI12, KXD1, KYAT1, KYAT3, L2HGDH, L3HYPDH, L3MBTL3, LACC1, LACTB, LACTB2, LACTB2-AS1,
LAMA3, LAMA4, LAMB2, LAMB3, LAMP1, LAMTOR2, LAMTOR3, LAMTOR4, LAMTOR5, LAMTOR5-AS1, LANCL1, LANCL2, LARGE1, LARP1, LARP1B, LARP4B, LARP6, LARP7, LARS2, LAS1L, LASP1, LATS1, LBHD1, LBR, LCA5,
LCA5L, LCDR, LCMT1, LCMT1-AS1, LCMT2, LCN2, LCN8, LCOR, LCORL, LCP1, LDAH, LDB1, LDB3, LDHA, LDHB, LDLR, LDLRAP1, LEF1, LEF1-AS1, LEKR1, LEMD2, LEMD3, LENG1, LENG8, LENG8-AS1,
LGALS1, LGALS14, LGALS3BP, LGALS8, LGI4, LGR4, LGR5, LGR6, LHB, LHFPL2, LHFPL5, LHFPL6, LHPP, LHX1, LHX2, LHX4, LHX6, LHX9, LIAS, LIFR, LIFR-AS1, LIG1, LIG3, LIG4, LIMA1,
LIMCH1, LIMD1, LIMK1, LIN28B, LIN28B-AS1, LIN37, LIN9, LINC-PINT, LINC00240, LINC00303, LINC00316, LINC00327, LINC00339, LINC00460, LINC00466, LINC00467, LINC00472, LINC00473, LINC00620, LINC00629, LINC00652, LINC00662, LINC00665, LINC00680, LINC00682,
LINC00687, LINC00850, LINC00853, LINC00857, LINC00858, LINC00870, LINC00877, LINC00881, LINC00886, LINC00896, LINC00910, LINC00921, LINC01003, LINC01010, LINC01074, LINC01089, LINC01116, LINC01117, LINC01128, LINC01132, LINC01144, LINC01149, LINC01152, LINC01159, LINC01251,
LINC01273, LINC01275, LINC01278, LINC01315, LINC01353, LINC01359, LINC01409, LINC01411, LINC01426, LINC01431, LINC01435, LINC01508, LINC01511, LINC01535, LINC01547, LINC01549, LINC01564, LINC01569, LINC01600, LINC01605, LINC01607, LINC01619, LINC01623, LINC01635, LINC01664,
LINC01703, LINC01730, LINC01739, LINC01767, LINC01775, LINC01778, LINC01779, LINC01780, LINC01781, LINC01844, LINC01852, LINC01902, LINC01923, LINC01962, LINC01972, LINC01990, LINC02003, LINC02028, LINC02029, LINC02093, LINC02168, LINC02172, LINC02202, LINC02226, LINC02236,
LINC02292, LINC02321, LINC02361, LINC02366, LINC02387, LINC02453, LINC02454, LINC02458, LINC02482, LINC02498, LINC02532, LINC02541, LINC02579, LINC02593, LINC02608, LINC02609, LINC02614, LINC02615, LINC02643, LINC02709, LINC02724, LINC02733, LINC02739, LINC02756, LINC02774,
LINC02777, LINC02800, LINC02815, LINC02831, LINC02846, LINC02870, LINC02889, LINC02901, LINC02944, LINC02971, LINC02980, LINC02983, LINC02987, LINC03009, LINC03014, LINC03017, LINC03050, LINC03051, LINC03143, LINC03146, LINC03234, LINC03235, LINGO1, LIPA, LIPG,
LIPH, LIPT1, LITATS1, LIX1, LIX1L, LMAN2, LMBR1, LMBR1L, LMBRD2, LMCD1, LMF1, LMF2, LMNA, LMNTD1, LMO2, LMTK3, LMX1B, LMX1B-DT, LNCMB1, LNCOC1, LNPK, LNX1, LOC100128770, LOC100130612, LOC100131496,
LOC100288637, LOC100419318, LOC100422399, LOC100506235, LOC100507250, LOC100996437, LOC100996660, LOC101926907, LOC101927259, LOC101927344, LOC101927377, LOC101927572, LOC101927608, LOC101927702, LOC101928053, LOC101928782, LOC101928796, LOC101928924, LOC101929269, LOC101929408, LOC101929566, LOC101929609, LOC101929657, LOC102723834, LOC102723971,
LOC102724087, LOC102724159, LOC105369167, LOC105369728, LOC105369885, LOC105370024, LOC105370489, LOC105370532, LOC105371083, LOC105371240, LOC105371712, LOC105371899, LOC105372295, LOC105372430, LOC105372480, LOC105372703, LOC105373888, LOC105376805, LOC105376892, LOC105377155, LOC105379342, LOC107984010, LOC107984851, LOC107984948, LOC107985101,
LOC112268270, LOC124900198, LOC124900217, LOC124900265, LOC124900275, LOC124900285, LOC124900316, LOC124900380, LOC124900409, LOC124900414, LOC124900425, LOC124901355, LOC124901405, LOC124902108, LOC124902280, LOC124902453, LOC124902769, LOC124902847, LOC124902860, LOC124903629, LOC124903931, LOC124904048, LOC124904411, LOC124904522, LOC124904542,
LOC124904686, LOC124904695, LOC124904769, LOC124904795, LOC124904890, LOC124905134, LOC124905176, LOC124906145, LOC124906209, LOC124906343, LOC124907725, LOC124909376, LOC127814295, LOC128071543, LOC389602, LOC392266, LOC400622, LOC646012, LOC646548, LOC729732, LOC730668, LOH12CR2, LONP1, LONP2, LONRF1,
LONRF3, LOX, LOXL1, LOXL1-AS1, LOXL3, LPAR6, LPCAT4, LPGAT1, LPGAT1-AS1, LPIN2, LPIN3, LPP, LRBA-AS1, LRCH4, LRFN2, LRFN4, LRIF1, LRIG2-DT, LRIG3, LRIG3-DT, LRMDA, LRP10, LRP11, LRP11-AS1, LRP12,
LRP1B, LRP2BP, LRP3, LRP4, LRP4-AS1, LRR1, LRRC1, LRRC14, LRRC17, LRRC23, LRRC28, LRRC37A11P, LRRC37A3, LRRC37A5P, LRRC37B, LRRC4, LRRC40, LRRC41, LRRC46, LRRC47, LRRC49, LRRC51, LRRC52, LRRC57, LRRC59,
LRRC61, LRRC71, LRRC75B, LRRC8A, LRRC8B, LRRC8C, LRRC8D, LRRCC1, LRRD1, LRRFIP2, LRRIQ3, LRRK1, LRRK2, LRRN3, LRRTM2, LRRTM3, LRRTM4, LRSAM1, LSG1, LSM1, LSM11, LSM14A, LSM14B, LSM2, LSM4,
LSM5, LSM6, LSM8, LSMEM1, LSR, LSS, LST1, LTA4H, LTAP1, LTB4R2, LTBP1, LTBP3, LTBP4, LTK, LTN1, LUC7L2, LURAP1, LURAP1L, LURAP1L-AS1, LUZP1, LXN, LY6G5C, LY6G6D, LY6K, LY6S-AS1,
LYN, LYPD1, LYPD5, LYPD6B, LYPLA2, LYPLAL1, LYPLAL1-DT, LYRM2, LYRM4, LYRM7, LYRM9, LYSET, LYSMD1, LYSMD2, LYST, LZIC, LZTFL1, LZTR1, LZTS1, LZTS2, LZTS3, M6PR, MAB21L3, MACF1, MACIR,
MACO1, MACROD1, MACROH2A1, MAD1L1, MAD2L1BP, MAD2L2, MADCAM1, MADD, MAF, MAF1, MAFA, MAFB, MAFK, MAGI1, MAGI2, MAGI3, MAGIX, MAGOH, MAGOH-DT, MAGOHB, MAIP1, MAK16, MALAT1, MALSU1, MALT1,
MAML3, MAMSTR, MAN1A2, MAN1C1, MAN2A1, MAN2A2, MAN2B2, MAN2C1, MANBA, MANBAL, MANCR, MANEA, MANEA-DT, MANEAL, MANSC1, MANSC4, MAP1A, MAP1B, MAP1LC3B, MAP1S, MAP2K2, MAP2K4P1, MAP2K5, MAP2K5-DT, MAP2K6,
MAP3K10, MAP3K11, MAP3K13, MAP3K2, MAP3K20, MAP3K4, MAP3K4-AS1, MAP3K5, MAP3K6, MAP3K7, MAP3K8, MAP4K1, MAP4K2, MAP4K3, MAP4K3-DT, MAP4K5, MAP7, MAP7-AS1, MAP7D1, MAP9, MAPDA, MAPK10, MAPK11, MAPK14, MAPK4,
MAPK6, MAPK6-DT, MAPK7, MAPK8, MAPK8IP3, MAPK9, MAPK9-DT, MAPKAP1, MAPKAPK3, MAPKAPK5, MAPKAPK5-AS1, MAPRE2, MAPT, MARCHF10, MARCHF2, MARCHF3, MARCHF4, MARCHF6, MARCHF7, MARCHF8, MARCKS, MARCOL, MARF1, MARK1, MARK3,
MARK4, MARS1, MARVELD2, MARVELD3, MASP1, MAST2, MAST4, MASTL, MAT2A, MAT2B, MATK, MATR3, MAX, MAZ, MB, MB21D2, MBD1, MBD2, MBD3, MBD3L1, MBD6, MBIP, MBL1P, MBLAC1, MBNL1,
MBNL1-AS1, MBOAT1, MBOAT7, MBP, MBTD1, MBTPS1, MBTPS2, MC1R, MC5R, MCAT, MCC, MCCC1, MCCC2, MCEE, MCF2L, MCL1, MCM10, MCM2, MCM3, MCM3AP, MCM3AP-AS1, MCM4, MCM5, MCM7, MCM8,
MCM9, MCMBP, MCOLN1, MCOLN3, MCPH1, MCPH1-DT, MCRIP1, MCRIP2, MCRS1, MCTP1, MCUB, MDC1, MDGA1, MDH1, MDH1B, MDH2, MDK, MDM2, MDM4, MDN1, MDP1, MDS2, ME1, MEA1, MEAF6,
MEAK7, MECOM, MECOM-AS1, MECR, MED1, MED10, MED11, MED12, MED12L, MED13, MED13L, MED15, MED16, MED18, MED20, MED21, MED23, MED24, MED25, MED26, MED27, MED30, MED31, MED4, MED4-AS1,
MED6, MED7, MED8, MED9, MEF2A, MEF2C, MEF2C-AS2, MEF2D, MEGF10, MEGF8, MEIG1, MEIS1, MEIS2, MELTF-AS1, MEMO1, MEMO1P4, MEN1, MEPCE, MERTK, MESD, MET, METAP2, Metazoa_SRP, METTL1, METTL14,
METTL14-DT, METTL15, METTL16, METTL17, METTL18, METTL21A, METTL23, METTL25B, METTL26, METTL2A, METTL2B, METTL3, METTL4, METTL5, METTL6, METTL8, METTL9, MEX3A, MEX3C, MFAP1, MFAP3, MFF, MFF-DT, MFHAS1, MFN1,
MFN2, MFSD11, MFSD12, MFSD6, MFSD8, MGARP, MGAT1, MGAT2, MGAT4A, MGAT5, MGAT5B, MGC12916, MGC16275, MGLL, MGMT, MGRN1, MGST3, MIA3, MIAT, MIATNB, MIB1, MIB2, MICA, MICAL2, MICAL3,
MICALL1, MICB, MICOS10, MICOS10-DT, MICOS13, MICU1, MICU2, MICU3, MIDEAS-AS1, MIDN, MIEF1, MIER1, MIGA1, MILIP, MINCR, MINDY1, MINDY2, MINDY2-DT, MINDY3, MINPP1, MIP, MIPEPP3, MIPOL1, MIR1273C, MIR1284,
MIR1289-1, MIR1298, MIR1302-3, MIR130AHG, MIR148B, MIR153-1, MIR1538, MIR155HG, MIR1587, MIR181A2HG, MIR191, MIR1915, MIR1915HG, MIR193BHG, MIR194-1, MIR210, MIR210HG, MIR2113HG, MIR218-1, MIR22HG, MIR3123, MIR3143, MIR3160-1, MIR3199-2, MIR3613,
MIR3661, MIR3666, MIR3912, MIR3913-1, MIR3921, MIR3926-2, MIR3928, MIR3934, MIR3936HG, MIR4422HG, MIR4425, MIR4449, MIR4453HG, MIR4458HG, MIR4470, MIR4482, MIR449C, MIR4500HG, MIR4505, MIR4512, MIR4515, MIR4518, MIR4519, MIR4530, MIR454,
MIR4638, MIR4645, MIR4648, MIR4669, MIR4674, MIR4695, MIR4710, MIR4715, MIR4716, MIR4727, MIR4729, MIR4733, MIR4733HG, MIR4734, MIR4744, MIR4754, MIR4799, MIR4999, MIR505, MIR5087, MIR5091, MIR548AL, MIR556, MIR567, MIR5695,
MIR5708, MIR575, MIR5787, MIR6068, MIR6070, MIR609, MIR6090, MIR615, MIR616, MIR638, MIR644A, MIR6508, MIR6768, MIR6781, MIR6790, MIR6815, MIR6821, MIR6825, MIR7-3, MIR7-3HG, MIR759, MIR762HG, MIR7845, MIR7974, MIR7977,
MIR9-1HG, MIR9-3HG, MIR933, MIR99AHG, MIRLET7I, MIRLET7IHG, MIS18A, MIS18BP1, MISP3, MITD1, MIX23, MKI67, MKKS, MKLN1-AS, MKNK1, MKRN1, MKRN2, MKRN3, MLEC, MLKL, MLLT1, MLLT10, MLLT11, MLLT3, MLLT6,
MLST8, MLXIPL, MMACHC, MME, MMP11, MMP15, MMP2, MMS19, MMUT, MN1, MNAT1, MND1, MNS1, MNT, MOB3A, MOB3B, MOB3C, MOB4, MOCOS, MOCS2, MOCS2-DT, MOCS3, MOGS, MOK, MON1B,
MON2, MORC3, MORF4L1, MORF4L2, MORN1, MORN4, MOSPD1, MOSPD3, MOV10, MOV10L1, MPC1, MPC2, MPDU1-AS1, MPG, MPHOSPH10, MPHOSPH6, MPHOSPH9, MPI, MPLKIP, MPND, MPP1, MPP2, MPP3, MPP7, MPST,
MPV17L2, MPZ, MPZL1, MPZL3, MREG, MRFAP1L2, MRGBP, MRM1, MRM2, MRM3, MRNIP, MRNIP-DT, MRO, MROH8, MRPL1, MRPL10, MRPL12, MRPL13, MRPL15, MRPL16, MRPL17, MRPL19, MRPL21, MRPL24, MRPL27,
MRPL28, MRPL3, MRPL30, MRPL33, MRPL34, MRPL35, MRPL36, MRPL38, MRPL39, MRPL4, MRPL40, MRPL43, MRPL44, MRPL45, MRPL47, MRPL48, MRPL49, MRPL50, MRPL51, MRPL53, MRPL54, MRPL55, MRPL57, MRPL58, MRPL9,
MRPS10, MRPS10P1, MRPS12, MRPS14, MRPS15, MRPS16, MRPS17, MRPS18A, MRPS18C, MRPS2, MRPS21, MRPS22, MRPS23, MRPS24, MRPS25, MRPS27, MRPS28, MRPS30, MRPS30-DT, MRPS31, MRPS31P5, MRPS33, MRPS34, MRPS35, MRPS5,
MRS2, MRTFA, MRTFB, MRTO4, MS4A8, MSANTD2, MSANTD2-AS1, MSANTD3, MSC, MSC-AS1, MSH3, MSH5, MSH5-SAPCD1, MSL1, MSL2, MSL3, MSL3P1, MST1, MSTO1, MSX1, MSX2, MT-TA, MT-TC, MT-TH, MT-TL2,
MT-TN, MT-TS2, MT-TY, MTA1, MTA2, MTA3, MTAP, MTARC1, MTBP, MTCH2, MTCL2, MTCL3, MTCO3P12, MTDH, MTERF1, MTERF2, MTERF3, MTERF4, MTF1, MTF2, MTFMT, MTFP1, MTFR1L, MTFR2, MTG2,
MTHFD1, MTHFD1L, MTHFD2, MTHFD2L, MTIF2, MTLN, MTMR10, MTMR12, MTMR14, MTMR2, MTMR4, MTMR9, MTNAP1, MTND3P13, MTND4LP24, MTND5P11, MTNR1A, MTOR, MTPAP, MTR, MTRES1, MTREX, MTRF1, MTRF1L, MTRFR,
MTSS1, MTUS1, MTX2, MUC13, MUCL1, MUL1, MUS81, MUTYH, MVB12A, MVD, MX1, MXD1, MXD4, MXI1, MXRA7, MYADM, MYB, MYBBP1A, MYCBP, MYCBP2, MYCL, MYEF2, MYG1, MYH10, MYH16,
MYH9, MYH9-DT, MYL12-AS1, MYL12A, MYL12B, MYL5, MYL6, MYL6B, MYL6B-AS1, MYLIP, MYNN, MYO10, MYO18A, MYO19, MYO1B, MYO1C, MYO1E, MYO3A, MYO3B-AS1, MYO5C, MYO6, MYO9B, MYOCD, MYOF, MYOM1,
MYOM2, MYOM3, MYORG, MYPN, MYSM1, MZF1, MZT1, MZT2A, MZT2B, N4BP2, N4BP2L2, N4BP3, NAA15, NAA16, NAA20, NAA25, NAA35, NAA40, NAA50, NAA80, NAALAD2, NAALADL2, NAB1, NABP2, NACA,
NACA4P, NACC1, NACC2, NADK, NADK2, NAE1, NAGLU, NAGPA, NALCN, NALT1, NAMPT, NAMPT-AS1, NANP, NANS, NAPA, NAPG, NAPRT, NARF, NARF-AS2, NARS2, NASP, NAT10, NAV1, NAV2, NAV2-AS3,
NAV2-AS4, NAXD, NAXE, NBAS, NBEAL1, NBN, NBPF12, NBPF3, NBR2, NCAM1, NCAM1-AS2, NCAPD2, NCAPG2, NCAPH, NCAPH2, NCBP1, NCBP2, NCBP2AS2, NCBP2L, NCBP3, NCDN, NCEH1, NCKAP1, NCKAP1L, NCKAP5L,
NCOA2, NCOA4, NCOA5, NCOA7, NCOR2, NCR3LG1, NCS1, NCSTN, NDC80, NDE1, NDEL1, NDFIP2, NDFIP2-AS1, NDOR1, NDP-AS1, NDRG2, NDRG4, NDST1, NDST2, NDST3, NDST4, NDUFA1, NDUFA11, NDUFA13, NDUFA2,
NDUFA5, NDUFA6, NDUFA6-DT, NDUFAB1, NDUFAF1, NDUFAF2, NDUFAF3, NDUFAF5, NDUFAF7, NDUFB1, NDUFB10, NDUFB11, NDUFB2, NDUFB3, NDUFB5, NDUFB7, NDUFB8, NDUFC1, NDUFC2, NDUFC2-KCTD14, NDUFS2, NDUFS3, NDUFS4, NDUFS5, NDUFS7,
NDUFV2, NDUFV2-AS1, NDUFV3, NEAT1, NEBL, NECAB3, NECAP1, NECAP2, NECTIN2, NECTIN4, NEDD1, NEDD4, NEDD4L, NEDD8, NEDD8-MDP1, NEDD9, NEIL1, NEIL2, NEK1, NEK2, NEK2-DT, NEK3, NEK4, NEK5, NEK6,
NEK8, NEK9, NELFA, NELFB, NELFE, NELL2, NEMF, NEMP1, NEMP2, NEMP2-DT, NEO1, NES, NET1, NEU1, NEURL1, NEURL1B, NEURL2, NEURL4, NEXN-AS1, NF1, NF2, NFASC, NFAT5, NFATC3, NFATC4,
NFE2L1, NFE2L1-DT, NFE2L2, NFIA, NFIA-AS1, NFIB, NFIC, NFIX, NFKB2, NFKBIB, NFKBID, NFKBIL1, NFKBIZ, NFRKB, NFS1, NFU1, NFX1, NFYA, NFYC, NGFR, NGRN, NHEJ1, NHERF2, NHLRC2, NHLRC4,
NHP2, NHSL1, NICN1, NID1, NID2, NIF3L1, NIFK, NIFK-AS1, NINJ2-AS1, NIP7, NIPA1, NIPA2, NIPAL1, NIPAL3, NIPBL, NIPSNAP2, NIPSNAP3B, NKAIN2, NKAIN4, NKAP, NKAPD1, NKAPP1, NKIRAS2, NKRF, NKTR,
NKX2-1, NKX2-2, NKX3-2, NLE1, NLGN1, NLK, NLN, NLRP1, NLRX1, NMD3, NME3, NME4, NME5, NME7, NME9, NMNAT1, NMRAL1, NMT1, NMT2, NNMT, NOC2L, NOC3L, NOCT, NOG, NOL10,
NOL11, NOL12, NOL3, NOL4, NOL4L, NOL6, NOL7, NOL8, NOL9, NOM1, NONO, NOP10, NOP14, NOP16, NOP2, NOP56, NOP58, NOP9, NOPCHAP1, NORAD, NOS1AP, NOS3, NOSIP, NOTCH1, NOTUM,
NOVA1, NOVA1-DT, NOX5, NOXA1, NOXO1, NPAS1, NPAS2, NPAS3, NPAT, NPC2, NPDC1, NPHP3, NPHP3-ACAD11, NPHS1, NPLOC4, NPM1, NPPB, NPR1, NPR3, NPRL2, NPRL3, NPTN, NPTX1, NPTX2, NPW,
NPY1R, NR0B2, NR1D1, NR1D2, NR1H2, NR1H3, NR2C1, NR2C2, NR2C2AP, NR2F1, NR2F2, NR2F2-AS1, NR3C1, NR3C2, NR4A1, NR4A2, NR5A2, NRAL, NRAS, NRAV, NRBP1, NRCAM, NRDC, NRDE2, NREP,
NRF1, NRG2, NRIP1, NRIP2, NRM, NRN1, NRP1, NRP2, NRSN2, NRSN2-AS1, NSA2, NSD2, NSD3, NSFL1C, NSG2, NSL1, NSMAF, NSMCE2, NSMCE3, NSMCE4A, NSRP1, NSUN2, NSUN4, NSUN5, NSUN6,
NT5C, NT5C2, NT5C3A, NT5DC1, NT5DC3, NT5M, NTAN1, NTHL1, NTMT1, NTN4, NTNG1, NTNG2, NTPCR, NTRK2, NTS, NUAK1, NUB1, NUBP2, NUBPL, NUCB1, NUCB1-AS1, NUCB2, NUCKS1, NUDC, NUDCD1,
NUDCD2, NUDCD3, NUDT1, NUDT12, NUDT13, NUDT15, NUDT17, NUDT18, NUDT19, NUDT2, NUDT21, NUDT22, NUDT4, NUDT5, NUDT6, NUDT8, NUDT9, NUF2, NUFIP1, NUFIP2, NUMA1, NUMBL, NUP107, NUP153, NUP155,
NUP188, NUP214, NUP43, NUP54, NUP58, NUP85, NUP88, NUP93, NUP93-DT, NUP98, NUPR1, NUS1, NUSAP1, NUTF2, NUTM1, NVL, NXPE3, NXT1, NXT2, NYAP1, OAF, OARD1, OAS3, OAT, OAZ1,
OAZ3, OBI1, OBSCN-AS1, OCEL1, OCIAD2, ODAD2, ODAD3, ODAD4, ODF2, ODF2L, ODR4, OGDH, OGFOD1, OGFOD2, OGFOD3, OGFRL1, OGG1, OGT, OIP5, OIP5-AS1, OLA1, OLFM1, OLFML2B, OLFML3, OLIG2,
OMA1, OPN3, OPTN, OR4D9, ORC2, ORC3, ORC5, ORC6, ORMDL1, ORMDL2, ORMDL3, OS9, OSBP, OSBP2, OSBPL10, OSBPL11, OSBPL1A, OSBPL7, OSBPL8, OSBPL9, OSER1, OSER1-DT, OSGEP, OSGEPL1, OSGEPL1-AS1,
OSMR, OSR2, OST4, OSTM1, OTUB2, OTUD1, OTUD4, OTUD7B, OTULIN, OTULIN-DT, OTX1, OVCA2, OVOS2P, OXCT1, OXGR1, OXLD1, OXNAD1, OXR1, OXSR1, P2RX7, P3H2, P3H2-AS1, P3H3, P3H4, P4HA1,
P4HB, P4HTM, PA2G4, PAAF1, PABIR3, PABPC1L, PABPC4, PABPN1, PACC1, PACRGL, PACS1, PACSIN2, PADI1, PAFAH1B1, PAFAH1B2, PAFAH2, PAIP1, PAIP2, PAIP2B, PAK1, PAK2, PALB2, PALMD, PAM, PAM16,
PAMR1, PAN2, PANK1, PANK2, PANK3, PANX1, PAPLN, PAPOLA, PAQR8, PARAIL, PARG, PARGP1, PARL, PARN, PARP1, PARP10, PARP12, PARP16, PARP3, PARP4, PARP6, PARP8, PATZ1, PAX1, PAX6,
PAX9, PAXBP1, PAXBP1-AS1, PBK, PBLD, PBRM1, PBX1, PBX1-AS1, PBX3, PBXIP1, PC, PCAT19, PCBD2, PCBP1, PCBP1-AS1, PCBP2, PCBP3, PCCA, PCDH1, PCDHAC1, PCDHB14, PCDHGA2, PCDHGA4, PCED1A, PCED1B,
PCF11, PCGF1, PCGF3, PCGF5, PCGF6, PCID2, PCIF1, PCK1, PCK2, PCLAF, PCLO, PCM1, PCMTD2, PCNA, PCNP, PCNT, PCNX2, PCNX3, PCNX4, PCNX4-DT, PCOLCE, PCP4, PCSK1, PCSK2, PCSK6,
PCSK6-AS1, PDAP1, PDCD10, PDCD11, PDCD2, PDCD2L, PDCD5, PDCD6, PDCD6IP, PDCD7, PDCL, PDCL3, PDE11A, PDE2A, PDE2A-AS1, PDE4B, PDE4D, PDE4DIPP6, PDE6D, PDE7B, PDE7B-AS1, PDE8A, PDF, PDGFA, PDGFC,
PDGFD, PDGFRA, PDGFRL, PDHA1, PDHA1P1, PDIA4, PDIA5, PDIK1L, PDK1, PDK2, PDK3, PDLIM1, PDLIM5, PDPK1, PDPN, PDS5A, PDSS1, PDSS2, PDXDC1, PDXK, PDXP-DT, PDZD2, PDZD7, PDZRN3, PEAK1,
PEBP1, PEBP4, PECR, PEDS1, PEDS1-UBE2V1, PELI2, PELO, PELO-AS1, PELP1, PELP1-DT, PEPD, PER1, PES1, PET100, PEX11A, PEX11G, PEX12, PEX13, PEX14, PEX16, PEX19, PEX2, PEX26, PEX3, PEX5,
PEX5L-AS2, PEX6, PEX7, PF4, PFAS, PFDN1, PFDN4, PFDN5, PFDN6, PFKFB2, PFKFB3, PFKFB3-AS1, PFKL, PFN2, PFN4, PGAM1P5, PGAM5, PGAP1, PGAP2, PGAP3, PGAP4, PGBD1, PGBD4, PGBD5, PGCKA1,
PGF, PGK1, PGM1, PGM2L1, PGM3, PGM5P2, PGP, PGRMC2, PGS1, PHACTR1, PHACTR2, PHACTR4, PHAX, PHB1, PHB2, PHF1, PHF12, PHF14, PHF19, PHF20, PHF21A, PHF21B, PHF23, PHF3, PHF5A,
PHF7, PHF8, PHGDH, PHKA1, PHKB, PHKG1, PHKG2, PHLDA1, PHLDA3, PHLPP1, PHOSPHO1, PHOSPHO2, PHRF1, PHTF1, PHTF2, PHYHD1, PHYHIP, PHYKPL, PI4K2A, PI4KA, PI4KB, PIAS3, PIAS4, PIBF1, PICK1,
PIDD1, PIERCE1, PIEZO1, PIF1, PIGB, PIGBOS1, PIGC, PIGF, PIGG, PIGL, PIGN, PIGO, PIGO-AS1, PIGQ, PIGT, PIGW, PIH1D1, PIH1D2, PIK3AP1, PIK3C2A, PIK3C2B, PIK3C3, PIK3CA, PIK3CA-DT, PIK3CB,
PIK3IP1, PIK3R1, PIK3R2, PIK3R3, PIK3R4, PIKFYVE, PIM1, PIM3, PIN4, PINX1, PIP4K2B, PIP4K2C, PIP4P2, PIP5KL1, PIPOX, PISD, PITHD1, PITPNA-AS1, PITPNB, PITPNC1, PITPNM1, PITPNM2, PITPNM3, PITX1, PITX2,
PITX3, PIWIL2, PJA1, PJA2, PJVK, PKD1L2, PKD2, PKD2L2, PKDCC, PKIB, PKIG, PKM, PKMYT1, PKN2-AS1, PKNOX1, PLA2G12B, PLAA, PLAAT3, PLAC8, PLAT, PLAU, PLAUR, PLCB4, PLCD1, PLCD4,
PLCE1, PLCH1, PLCL2, PLCXD1, PLCXD2, PLD1, PLD2, PLD3, PLEC, PLEKHA2, PLEKHA4, PLEKHA5, PLEKHA6, PLEKHA8, PLEKHF1, PLEKHG1, PLEKHG2, PLEKHG4, PLEKHG5, PLEKHG7, PLEKHH1, PLEKHJ1, PLEKHM1, PLEKHM3, PLGRKT,
PLK2, PLK4, PLN, PLOD1, PLOD2, PLOD3, PLPBP, PLPP3, PLPP5, PLPP6, PLS1, PLSCR1, PLSCR3, PLXDC1, PLXNA2, PLXNC1, PMAIP1, PMEL, PMF1, PMF1-BGLAP, PMM1, PMP22, PMPCA, PMPCB, PMS1,
PMS2CL, PMS2P3, PMS2P4, PMVK, PNCK, PNISR, PNKD, PNKP, PNMT, PNN, PNO1, PNP, PNPLA8, PNPO, PNRC1, PNRC2, POC1A, POC1B-GALNT4, POC5, PODXL2, POFUT3, POFUT4, POGK, POGLUT1, POGLUT2,
POGLUT3, POGZ, POLA1, POLB, POLD1, POLD2, POLD3, POLD4, POLDIP2, POLDIP3, POLE, POLE3, POLE4, POLG, POLG-DT, POLG2, POLI, POLL, POLQ, POLR1B, POLR1C, POLR1E, POLR1F, POLR1G, POLR1H,
POLR1HASP, POLR2B, POLR2C, POLR2F-AS1, POLR2G, POLR2H, POLR2J, POLR2J3-UPK3BL2, POLR2J4, POLR2M, POLR3A, POLR3B, POLR3C, POLR3D, POLR3E, POLR3F, POLR3G, POLR3GL, POLR3K, POM121, POM121L2, POMK, POMP, POMT2, PON2,
POP4, POP5, POP7, POR, PORCN, POU2F1, POU2F2, POU2F3, POU3F2, POU6F1, POU6F2, POU6F2-AS1, PPA1, PPA2, PPAN, PPAN-P2RY11, PPARA, PPARD, PPARG, PPARGC1A, PPARGC1B, PPCDC, PPCS, PPEF1, PPFIA3,
PPFIA4, PPHLN1, PPIA, PPIB, PPIC, PPID, PPIE, PPIEL, PPIG, PPIH, PPIL3, PPIL4, PPIL6, PPIP5K2, PPM1A, PPM1D, PPM1F, PPM1G, PPM1H, PPM1J, PPM1K, PPM1K-DT, PPM1L, PPME1, PPP1CC,
PPP1R11, PPP1R12A, PPP1R12C, PPP1R13L, PPP1R14C, PPP1R15B, PPP1R16A, PPP1R18, PPP1R2, PPP1R35, PPP1R37, PPP1R3B, PPP1R3D, PPP1R3E, PPP1R3F, PPP1R42, PPP1R9A, PPP1R9B, PPP2CA, PPP2CB, PPP2R1A, PPP2R1B, PPP2R2A, PPP2R3C, PPP2R5A,
PPP2R5B, PPP2R5C, PPP2R5D, PPP2R5E, PPP3R1, PPP4C, PPP4R1, PPP4R2, PPP4R3A, PPP4R3B, PPP4R3B-DT, PPP5C, PPP5D1P, PPP6C, PPP6R1, PPP6R2, PPT1, PPT2, PPT2-EGFL8, PPWD1, PQBP1, PRADC1, PRAF2, PRAME, PRAME-AS,
PRC1, PRCC, PRDM1, PRDM10, PRDM10-DT, PRDM15, PRDM2, PRDM4, PRDM5, PRDM8, PRDX1, PRDX2, PRDX3, PRDX5, PRDX6, PREB, PRECSIT, PRELID2, PRELID3A, PRELID3BP5, PREP, PREPL, PREX1, PRICKLE1, PRICKLE2,
PRICKLE2-AS3, PRIM1, PRIM2, PRIMPOL, PRKAB1, PRKAB1-AS1, PRKAB2, PRKACB, PRKAG1, PRKAR1A, PRKCE, PRKCH, PRKCI, PRKCQ, PRKCQ-AS1, PRKCSH, PRKD3, PRKDC, PRKG1, PRKG1-AS1, PRKRA, PRKRIP1, PRLR, PRM3, PRMT2,
PRMT2IP, PRMT3, PRMT5, PRMT5-DT, PRMT6, PRMT9, PRNP, PROB1, PROCR, PROM1, PRORP, PRORSD1P, PROS1, PROSER1, PROSER3, PROX1, PROX1-AS1, PRPF18, PRPF3, PRPF31, PRPF38A, PRPF38B, PRPF4, PRPF40A, PRPF40B,
PRPF6, PRPF8, PRPH, PRPSAP1, PRPSAP2, PRR11, PRR13, PRR14, PRR15, PRR3, PRRC2A, PRRC2C, PRRG2, PRRT1, PRRT2, PRRT3, PRRT3-AS1, PRSS12, PRSS16, PRSS23, PRSS27, PRSS35, PRUNE1, PRUNE2, PRXL2A,
PRXL2B, PSAT1, PSCA, PSD2-AS1, PSD3, PSENEN, PSIP1, PSKH2, PSMA1, PSMA3-AS1, PSMA5, PSMA6, PSMB1, PSMB3, PSMB4, PSMB5, PSMB6, PSMB7, PSMB9, PSMC1, PSMC2, PSMC3IP, PSMC5, PSMD1, PSMD10,
PSMD11, PSMD12, PSMD13, PSMD14-DT, PSMD2, PSMD3, PSMD4, PSMD6, PSMD8, PSMD9, PSME3, PSME3IP1, PSMF1, PSMG1, PSMG2, PSMG3, PSMG3-AS1, PSMG4, PSORS1C1, PSPH, PSPN, PSTK, PSTPIP2, PTAR1, PTBP1,
PTBP3, PTCD1, PTCD2, PTCH1, PTDSS1, PTDSS2, PTEN, PTENP1, PTENP1-AS, PTGER4, PTGES2, PTGES2-DT, PTGES3, PTGES3L, PTGES3L-AARSD1, PTGR2, PTK2, PTK2B, PTK6, PTK7, PTMS, PTP4A2, PTPA, PTPDC1, PTPMT1,
PTPN1, PTPN11, PTPN12, PTPN13, PTPN14, PTPN21, PTPN4, PTPRA, PTPRB, PTPRE, PTPRF, PTPRG, PTPRH, PTPRK, PTPRN, PTPRR, PTRH1, PTRH2, PTRHD1, PTTG1, PTTG1IP, PTX3, PUM1, PUM2, PUM3,
PURB, PURG, PUS1, PUS10, PUS7L, PUSL1, PVALB, PVT1, PWWP2A, PWWP3A, PXDC1, PXK, PXMP2, PXMP4, PXN-AS1, PXT1, PYCARD, PYCR2, PYCR3, PYGB, PYM1, PYROXD2, PYURF, QARS1, QKI,
QNG1, QPCTL, QSER1, QSOX1, QTRT2, R3HCC1, R3HCC1L, R3HDM2, R3HDM2-DT, RAB11A, RAB11B, RAB11FIP2, RAB11FIP3, RAB11FIP5, RAB13, RAB18, RAB1A, RAB21, RAB26, RAB27A, RAB2A, RAB2B, RAB30, RAB30-DT, RAB32,
RAB35, RAB37, RAB39A, RAB3GAP1, RAB3GAP2, RAB3IL1, RAB3IP, RAB3IP-DT, RAB40C, RAB4A, RAB4A-AS1, RAB4B, RAB5A, RAB5B, RAB5C, RAB5IF, RAB7A, RAB8A, RABAC1, RABEP1, RABEP2, RABEPK, RABGAP1, RABGAP1L, RABGAP1L-AS1,
RABGAP1L-DT, RABGGTA, RABGGTB, RAC1, RAC3, RACGAP1, RACK1, RAD1, RAD17, RAD18, RAD21, RAD23B, RAD50, RAD51AP1, RAD51B, RAD51C, RAD52, RAD54B, RAD54L, RAD9A, RAD9B, RAE1, RAET1E-AS1, RAET1G, RAF1,
RAG1, RAI1, RAI14, RALA, RALB, RALGAPA1, RALGAPB, RALGPS1, RALGPS2, RALY, RAMAC, RAMP1, RANBP1, RANBP10, RANBP2, RANBP3, RANBP3-DT, RANBP3L, RANBP9, RAP1B, RAP2A, RAP2C, RAP2C-AS1, RAPGEF1, RAPGEF3,
RAPGEF4, RAPGEF5, RAPGEF6, RAPH1, RARA, RARB, RARS1, RASA1, RASAL2, RASAL2-AS1, RASGEF1B, RASGRF1, RASGRP2, RASGRP3, RASGRP4, RASL10B, RASSF4, RASSF8-AS1, RASSF9, RAVER2, RB1, RB1-DT, RB1CC1, RBAK, RBAK-RBAKDN,
RBBP4, RBBP5, RBBP6, RBBP8, RBBP9, RBCK1, RBFOX2, RBKS, RBL1, RBL2, RBM10, RBM12B, RBM12B-DT, RBM14, RBM14-RBM4, RBM15, RBM15B, RBM17, RBM20, RBM22, RBM23, RBM25, RBM26, RBM26-AS1, RBM27,
RBM27-POU4F3, RBM28, RBM3, RBM33, RBM33-DT, RBM39, RBM43, RBM45, RBM47, RBM4B, RBM7, RBMS2, RBMS3, RBMS3-AS3, RBMX, RBMXL1, RBPJ, RBPMS, RBSN, RBX1, RC3H1, RC3H1-DT, RC3H2, RCAN1, RCAN2,
RCAN3, RCBTB2, RCC1, RCC1L, RCC2, RCCD1, RCHY1, RCN1, RCN2, RCOR1, RCOR2, RDH10, RDH10-AS1, RDM1, RDM1P5, RDUR, RDX, RECQL, RECQL4, RECQL5, REEP3, REEP5, REG4, RELA, RELCH

Factor: ZNF35 (zinc finger protein 35)
